# plasma membrane morphology: abnormal

Organism: Saccharomyces cerevisiae S288C
Source: Saccharomyces Genome Database phenotype annotations

The size, shape, or appearance of the plasma membrane.

Genes whose perturbation gives this phenotype (10):
- CAJ1 (Caj1p): null, classical genetics, elevated temperature (37°C), increased permeability resulting in compromised plasma membrane integrity, based on increased phosph PMID:39289920
- ERG3 (C-5 sterol desaturase): null, classical genetics, significant decrease in the thickness of the plasma membrane relative to wt; enhanced permeability PMID:39094860
- ERG6 (sterol 24-C-methyltransferase): overexpression, classical genetics, significant increase in the thickness of the plasma membrane relative to wt PMID:39094860
- GUP1 (O-acyltransferase): null, classical genetics, ~56% reduction in the quantity of eisosomes (Pil1 associated-punctate structures) per cell, although PMID:33355361
- IPT1 (inositolphosphotransferase): null, classical genetics, altered plasma membrane fluidity PMID:32517183
- MAK3 (peptide alpha-N-acetyltransferase MAK3): null, classical genetics, furrow-like invaginations (MCC patches) in the plasma membrane are abnormally elongated PMID:19638406
- NCE102 (Nce102p): null, classical genetics, furrow-like invaginations (MCC patches) are absent from the plasma membrane PMID:19638406
- PIL1 (lipid-binding protein PIL1): null, classical genetics, aberrant plasma membrane invaginations which may represent sites of clustered eisosome remnants PMID:16496001; null, classical genetics, decreased frequency of furrow-like invaginations (MCC patches) in the plasma membrane PMID:19638406; reduction of function, classical genetics, defective eisosome organization PMID:21593205
- SEG1 (Seg1p): null, classical genetics, deep, irregularly shaped plasma membrane invaginations PMID:22869600; overexpression, classical genetics, mother cells have rod-shaped eisosomes, young daughter cells had eisosomes with reduced density but  PMID:22869600
- SLG1 (Slg1p): null, classical genetics, eisosomes in the null mutant display predominantly dot-like structures and reduced area in contrast  PMID:37379203
